Moolgarda crenilabis: curated Gene Ontology annotations
Source: UniProt-GOA
Evidence codes: ISS sequence or structural similarity

mitochondrial inner membrane (cellular component, GO:0005743)
- mt-cyb (Cytochrome b): located in, ISS
